# Ovarian_Macleod05_87genes

Organism: Homo sapiens
Source: GeneSigDB
Tissue: Ovarian
Study organism: Human
Platform: Custom cDNA Array
Source paper: PMID 16061661, Table11

Table 1. Genes differentially expressed between PE01 and PE01CDDP cells

Genes (87):
- AK4 (adenylate kinase 4)
- ARHGDIA (Rho GDP dissociation inhibitor alpha)
- ARHGDIB (Rho GDP dissociation inhibitor beta)
- ATF1 (activating transcription factor 1)
- AURKB (aurora kinase B)
- AXL (AXL receptor tyrosine kinase)
- BAX (BCL2 associated X, apoptosis regulator)
- BIRC5 (baculoviral IAP repeat containing 5)
- CASP4 (caspase 4)
- CCNA2 (cyclin A2)
- CCNB1 (cyclin B1)
- CD70 (CD70 molecule)
- CD74 (CD74 molecule)
- CDC25B (cell division cycle 25B)
- CDH6 (cadherin 6)
- CDK4 (cyclin dependent kinase 4)
- CKS1B (CDC28 protein kinase regulatory subunit 1B)
- CKS2 (CDC28 protein kinase regulatory subunit 2)
- COL8A1 (collagen type VIII alpha 1 chain)
- COPS5 (COP9 signalosome subunit 5)
- CREBBP (CREB binding lysine acetyltransferase)
- CREM (cAMP responsive element modulator)
- DSG2 (desmoglein 2)
- DTYMK (deoxythymidylate kinase)
- E2F1 (E2F transcription factor 1)
- EGFR (epidermal growth factor receptor)
- ETV4 (ETS variant transcription factor 4)
- FANCG (FA complementation group G)
- FN1 (fibronectin 1)
- FOSL1 (FOS like 1, AP-1 transcription factor subunit)
- GADD45A (growth arrest and DNA damage inducible alpha)
- GART (phosphoribosylglycinamide formyltransferase, phosphoribosylglycinamide synthetase, phosphoribosylaminoimidazole synthetase)
- GBP2 (guanylate binding protein 2)
- GEM (GTP binding protein overexpressed in skeletal muscle)
- GSS (glutathione synthetase)
- H4C15 (H4 clustered histone 15)
- HLA-DRA (major histocompatibility complex, class II, DR alpha)
- HRH1 (histamine receptor H1)
- IFRD1 (interferon related developmental regulator 1)
- IGFBP3 (insulin like growth factor binding protein 3)
- IGFBP6 (insulin like growth factor binding protein 6)
- IL15 (interleukin 15)
- KLF6 (KLF transcription factor 6)
- KRAS (KRas proto-oncogene, GTPase)
- KRT10 (keratin 10)
- KRT14 (keratin 14)
- KRT19 (keratin 19)
- KRT4 (keratin 4)
- LIF (LIF interleukin 6 family cytokine)
- LIG1 (DNA ligase 1)
- LRRC17 (leucine rich repeat containing 17)
- MCM2 (minichromosome maintenance complex component 2)
- MDM4 (MDM4 regulator of p53)
- MKI67 (marker of proliferation Ki-67)
- MMP7 (matrix metallopeptidase 7)
- MMP9 (matrix metallopeptidase 9)
- MT3 (metallothionein 3)
- MTHFD1 (methylenetetrahydrofolate dehydrogenase, cyclohydrolase and formyltetrahydrofolate synthetase 1)
- MX1 (MX dynamin like GTPase 1)
- MYBL2 (MYB proto-oncogene like 2)
- NEK2 (NIMA related kinase 2)
- PARP1 (poly(ADP-ribose) polymerase 1)
- PCDHGC3 (protocadherin gamma subfamily C, 3)
- PHB2 (prohibitin 2)
- PLK1 (polo like kinase 1)
- PPM1G (protein phosphatase, Mg2+/Mn2+ dependent 1G)
- PPP3CC (protein phosphatase 3 catalytic subunit gamma)
- PSMB9 (proteasome 20S subunit beta 9)
- RAD51 (RAD51 recombinase)
- RAD54L (RAD54 like)
- RGS3 (regulator of G protein signaling 3)
- RND3 (Rho family GTPase 3)
- RRM2 (ribonucleotide reductase regulatory subunit M2)
- SIVA1 (SIVA1 apoptosis inducing factor)
- SLK (STE20 like kinase)
- SMAD2 (SMAD family member 2)
- TIE1 (tyrosine kinase with immunoglobulin like and EGF like domains 1)
- TIMP1 (TIMP metallopeptidase inhibitor 1)
- TMEM41B (transmembrane protein 41B)
- TNFSF10 (TNF superfamily member 10)
- TOP2A (DNA topoisomerase II alpha)
- TRAM1 (translocation associated membrane protein 1)
- TRAP1 (TNF receptor associated protein 1)
- TYRO3 (TYRO3 protein tyrosine kinase)
- UGP2 (UDP-glucose pyrophosphorylase 2)
- UGT2B15 (UDP glucuronosyltransferase family 2 member B15)
- XDH (xanthine dehydrogenase)
